Compound: EZOGABINE
Species: Homo sapiens
Database: DGIdb

Targets (5):
- KCNQ1 (potassium voltage-gated channel subfamily Q member 1): potentiator; ChEMBL, TdgClinicalTrial
- KCNQ2 (potassium voltage-gated channel subfamily Q member 2): modulator, potentiator; ChEMBL, DTC, GuideToPharmacology, TdgClinicalTrial
- KCNQ3 (potassium voltage-gated channel subfamily Q member 3): activator, potentiator; ChEMBL, DTC, GuideToPharmacology, TdgClinicalTrial
- KCNQ4 (potassium voltage-gated channel subfamily Q member 4): activator, potentiator; ChEMBL, GuideToPharmacology, TdgClinicalTrial
- KCNQ5 (potassium voltage-gated channel subfamily Q member 5): activator, potentiator; ChEMBL, GuideToPharmacology, TdgClinicalTrial
